glucose-6-phosphatase activity
Escherichia coli K-12, Gene Ontology annotations

Catalysis of the reaction: D-glucopyranose 6-phosphate + H2O = D-glucose + phosphate. D-glucopyranose is also known as D-glucose 6-phosphate.

Identifier: GO:0004346
Parent terms: is a sugar-terminal-phosphatase activity
Aspect: molecular function
Evidence codes: IDA direct assay

Genes annotated directly (1):
- hxpB (hexitol phosphatase B): enables, IDA PMID:16990279
